Disease: Central nervous system demyelination
Species: Homo sapiens
Database: DisGeNET, all sources
UMLS: C0338474
Class: Disease or Syndrome

Score 0.1 to 0.3 (27):
GALC ACOX1 ALDH3A2 ASPA BCS1L COX10 COX15 CSF1R EIF2B1 HLA-DQB1 HLA-DRB1 MAT1A MTTP PDCD1 PDYN PSAP PEX19 SDHA SURF1 EIF2B4 EIF2B3 EIF2B2 EIF2B5 LRPPRC MLC1
DARS2 SUMF1

Score below 0.1, mostly text-mined (25):
MOG, TNF, PTPN6, NR0B2, FAS, CBS, CHI3L1, CSF2, DLX3, FAT1, FN1, GJB1, IL2, LAMC2, MAG, NEFL, CNTN2, TDO2, RBM7, OLIG2, EXOSC8, EXOSC3, GJC2, TRPV4, LOC102724560
